Organism: Mus musculus
Source: Enrichr library TargetScan microRNA 2017
Set type: predicted targets of a microRNA
Resource: http://www.targetscan.org/

Genes (1753):
Aadat, Aagab, Aak1, Abca12, Abca3, Abca5, Abca8b, Abcc3, Dcc, Abhd13, Abhd5, Abi1, Abi3bp, Abitram, Ablim2, Abt1, Abtb3, Acadsb, Acbd3, Acbd7, Acox2, Acsl3, Acsl6, Acss3, Actbl2,
Acvr1c, Acvr2a, Acvrl1, Adam10, Adam12, Adam18, Adam22, Adamts4, Adamts5, Adamts9, Adcy1, Adgrg6, Adgrl3, Adnp, Afdn, Aff1, Aff2, Aff3, Aga, Agap1, Agfg1, Agfg2, Agps, Ahctf1, Ahcy,
Ahi1, Ahr, Aida, Ajap1, Akap12, Akap7, Aldob, Alg6, Alkal2, Amer2, Ammecr1, Amot, Angel2, Angpt2, Ank, Ank2, Ankdd1a, Ankle2, Ankra2, Ankrd28, Ankrd33b, Ankrd40, Ankrd6, Ano10, Anxa13,
Ap1ar, Apbb2, Aph1b, Api5, Apobec2, Appbp2, Aqp4, Arf6, Arhgap6, Arhgef26, Arhgef38, Arhgef6, Arid2, Arid4a, Arih1, Arl13b, Arl2bp, Arl8a, Armc2, Armc8, Armc9, Arnt, Arpp19, Arrdc3, Arsb,
Asap1, Asb16, Ascc3, Asf1a, Ash1l, Aspn, Atad1, Atad2, Atad2b, Atf1, Atf7, Atg12, Atg4a, Atg9b, Atosa, Atp10d, Atp11a, Atp2b3, Atp2b4, Atp6v1c1, Atp7a, Atp8a1, Atp8b1, Atxn1, Atxn7l1,
Auts2, Azi2, Azin1, Bach1, Bach2, Bag2, Bahcc1, Baiap2, Baiap3, Bcap29, Bcat1, Bcl11a, Bcl2, Bcl2l11, Bclaf3, Bean1, Bend3, Bend6, Bet1, Bex4, Bgn, Bhlhb9, Bicd2, Birc3, Bloc1s6,
Bltp3a, Bmal1, Bmf, Bmpr1a, Bnc2, Bpnt2, Brd1, Brinp1, Brip1, Brwd3, Btaf1, Btg3, C11ORF86, C11ORF87, C11ORF91, C11ORF95, C15ORF54, C15ORF56, C16ORF52, C16ORF72, C17ORF62, C18ORF25, C18ORF63, C1ORF21, C1ORF216,
C1ORF27, C1qtnf1, C20ORF202, C21ORF91, C2cd2, C2ORF54, C2ORF69, C2ORF88, C3ORF58, C3ORF70, C5ORF47, C5ORF51, C6ORF106, C6ORF118, C6ORF132, C7ORF57, C8ORF34, C9ORF152, C9ORF163, Cab39, Cabp7, Cacna1c, Cacna1g, Cacna1i, Cacng6,
Cacul1, Cadm2, Calcoco1, Calcrl, Cald1, Calm2, Calml3, Caln1, Camk2a, Camk2d, Camk4, Camsap1, Capn12, Capn5, Caprin1, Capstert, Card6, Cast, Cav1, Cav2, Cbl, Cbx5, Ccbe1, Ccdc102a, Ccdc126,
Ccdc170, Ccdc186, Ccdc3, Ccdc47, Ccdc6, Ccdc8, Ccdc80, Ccdc82, Ccdc88a, Ccdc89, Ccn4, Ccnk, Ccnl1, Ccnl2, Ccno, Ccny, Ccp110, Ccr2, Ccser1, Ccser2, Cd19, Cd200r1, Cd300lg, Cd3g, Cd44,
Cd84, Cdc14a, Cdc42ep4, Cdc50b, Cdc73, Cdca7l, Cdh10, Cdhr1, Cdk12, Cdk19, Cdk6, Cdkn1a, Cdon, Cdv3, Celf1, Celf2, Cenpk, Cep120, Cep135, Cep152, Cep44, Cep55, Cep76, Cep85l, Cep97,
Cert1, Cfap61, Cfap97, Cfl2, Cggbp1, Chd7, Chic1, Chm, Chml, Chmp1b, Cisd1, Clasp2, Clcn4, Clcn5, Cldn11, Cldn16, Cldn18, Cldn8, Clgn, Clic4, Clip1, CLLU1, Cln6, Cmklr1, Cnksr2,
Cnksr3, Cnot6l, Cntf, Cntln, Cntn4, Cntn5, Cntnap1, Coch, Cog5, Col19a1, Col4a3, Col4a5, Colec12, Colq, Copg2, Corin, Cox10, Cpeb1, Cpeb2, Cped1, Cplx2, Cpne8, Cpsf6, Creb5, Crebrf,
Cripto, Crispld1, Crmp1, Crtc1, Cry1, Cryga, Csgalnact1, Csgalnact2, Csn2, Csnk1g1, Csnk1g3, Csrnp1, Csrnp3, Cttnbp2nl, Cux1, Cwc15, Cxcl12, CXORF36, Cyb561, Cyb5r3, Cyfip1, Cylc2, Cyp19a1, Cyp1a1, Cyp26b1,
Cyp2u1, Cyp7a1, Cyria, Cyth3, D130043K22Rik, Dact1, Dagla, Dapk1, Dars1, Dbx2, DCAF16, Dcaf5, Dcaf7, Dcdc2a, Dchs2, Dclk1, Dcp1a, Dcp2, Dcun1d1, Dcun1d4, Dcun1d5, Dcx, Ddx19a, Ddx20, Ddx3y,
DEFB103B, Dennd10, Dennd1b, Dennd4c, Dennd6a, Deptor, Dgcr8, Dgkb, Dhdds, Dhfr, Diaph2, Diaph3, Dkk1, Dlg2, Dlgap4, Dmc1, Dmd, Dmrtc2, Dmxl1, Dmxl2, Dnajb11, Dnajb3, Dnajc24, Dnajc9, Dnm3,
Doc2a, Dock11, Dock4, Dock8, Dock9, Dok6, Dph6, Dpp10, Dpp4, Dpp6, Dpy19l2, Dpysl3, Dr1, Dram1, Dram2, Dsc2, Dsg2, Dsg3, Dst, Dtna, Dtx3, Dtx3l, Dusp19, Dync1i2, Dync1li2,
Dynlt3, Dyrk2, Dzip3, E2f2, E2f3, Ebf1, Echdc3, Ecm2, Eda, Eda2r, Edem3, Edil3, Ednrb, Eepd1, Efcab14, Efhc2, Efna5, Egflam, Egr3, Eif4e3, Elac1, Elf2, Elk4, Ell2, Elmod1,
Emcn, Emid1, Enah, Enkur, Eno4, Enpp1, Entpd1, Eny2, Nbl1, Epb41l4b, Epha1, Epha4, Epha5, Ephb2, Epm2aip1, Epn3, Eps8, Erap1, Erbb4, Esr1, Esyt2, Etnk1, Etv1, Exoc4, Exoc5,
Eya4, F2r, F2rl3, F5, Fabp2, Fabp7, Fam107a, Fam110b, Fam120aos, Fam120c, FAM133A, Fam133b, Fam13c, Fam162b, Fam168b, Fam20a, Fam43b, Fam76b, Fam8a1, Fam91a1, Fam98a, Fan1, Fancf, Fat3, Faxc,
Fbxl16, Fbxl17, Fbxl3, Fbxo28, Fbxo30, Fbxo33, Fbxo40, Fbxo45, Fbxo48, Fbxw11, Fcrla, Fermt2, Fgd4, Fgf12, Fgf2, Fgf9, Fgfbp1, Fgl2, Fgr, Fhip2a, Fignl2, Fkbp1a, Fktn, Flg2, Fli1,
Flrt2, Flt1, Flvcr1, Fmn1, Fmr1, Fndc1, Fndc3a, Foxj3, Foxn2, Foxo1, Foxo3, Frem1, Frem3, Frmd4a, Frmd5, Fryl, Ftsj1, Fut9, Fxr1, Fyb1, Fyb2, Rufy3, Fzd10, Fzd3, G3bp2,
Gab1, Gabbr2, GABPAP, Gabra4, Gabrb2, Gabrb3, Gabre, Gabrg1, Galnt13, Galnt4, Galnt6, Galnt7, Gan, Gas1, Gask1b, Gatad2a, Gatm, Gca, Gcc2, Gdap1, Gdap2, Gdf6, Gfod1, Ghr, Gimap1,
Gipc3, Gk, Gk5, Glce, Glg1, Glis3, Glrb, Gls, Gmeb2, Gmnc, Gna13, Gnai1, Gnb4, Gnl1, Golm2, Gopc, Gpat4, Gpatch8, Gpd1l, Gpd2, Gphn, Gpi1, Gpm6a, Gpr155, Gpr180,
Gpr82, Gpr85, Gprasp3, Greb1, Grhl3, Grik2, Grik3, Grin2a, Grip2, Gripap1, Grm5, Grm6, Gskip, Gspt1, Gsta3, Gtf2h2, GTF2H2C, GTF2H2C_2, Gtf3c3, Gucy1a1, Gucy2c, Gxylt1, Hace1, Hapln1, Haus2,
Haus6, Hcfc2, Hdac4, Hdlbp, Heatr1, Hectd2, Hecw2, Herc2, Herc4, Hif1an, Hipk1, Hipk2, Hivep3, Hmgn5, Hnf4g, Hnrnpa2b1, Hnrnph3, Hnrnpk, Hnrnpll, Homer1, Hook3, Hoxa11, Hpgd, Hps3, Hs3st5,
Hs6st3, Hspa12a, Hspa1l, Hspa9, Htatsf1, Htr1f, Htt, Hycc1, Hycc2, Iars2, Ibsp, Id4, Idi1, Ifna10, Ift54, Ift56, Ift80, Igf1, Igf1r, Igf2, Igfbp3, Iglon5, Igsf3, Ikzf1, Ikzf2,
Ikzf5, Il18r1, Il18rap, Il33, Il6st, Il7, Ilf3, Impa1, Impdh2, Impg1, Ing3, Ino80d, Insr, Ints6, Ip6k2, Ipo7, Iqce, Iqgap1, Irag1, Irak1, Ireb2, Irf4, Irs2, Itch, Itgav,
Itih6, Itpripl2, Jak1, Jakmip2, Jakmip3, Jam3, Jph3, Kank4, Kansl1l, Kbtbd12, Kbtbd13, Kbtbd3, Kbtbd7, Kcna1, Kcna4, Kcnab1, Kcnb1, Kcnc1, Kcnc4, Kcnd1, Kcnh7, Kcnj13, Kcnj2, Kcnj3, Kcnk3,
Kcnma1, Kcnmb2, Kcnn3, Kcnq3, Kcnq4, Kctd15, Kctd16, Kctd9, Kdm4c, Kdr, Kdsr, KIAA0040, KIAA0754, KIAA1211, KIAA1324L, Kif11, Kif13b, Kif1b, Kif21a, Kif23, Kif2c, Kif3a, Kif3c, Kit, Kitl,
Klc1, Klf12, Klf13, Klf15, Klf3, Klf5, Klhdc1, Klhdc2, Klhl1, Klhl15, Klhl2, Klhl20, Klhl28, Klhl5, KLLN, Kmt2e, Kndc1, Kpna3, Kras, Kremen1, Krit1, L3mbtl3, Lama3, Lamp2, Lancl3,
Large1, Larp4, Lcor, Ldlrad4, Lep, Lgals8, Lgsn, Lhfpl3, Lhfpl6, Lhx1, Lifr, Lims1, Lin28b, LINC00598, Lipg, Lman2l, Lmbr1, Lmln, Lmx1b, Lnpk, Lpar4, Lpcat2, Lpp, Lrat, Lrit2,
Lrp2bp, Lrpprc, Lrrc4, Lrrc55, Lrrc57, Lrrc58, Lrrc8b, Lrriq3, Lrtm2, Lsamp, Lss, Ltbp2, Ltv1, Luc7l3, Luzp1, Luzp2, Lyn, Lynx1, Lyrm9, Lysmd3, Lyst, Macc1, Maf, MAGEC1, Magt1,
Mamld1, Maoa, Map2, Map2k6, Map3k1, Map3k12, Map3k13, Map3k7, Map3k8, Map6d1, Map7d3, Mapk1, Mapk1ip1l, Mapk6, Mapk7, Mapkbp1, Ebf3, Marchf1, Marchf9, Masp1, Matn3, Matr3, Mbnl1, Mbnl2, Mboat1,
Mbtd1, Mbtps1, Mbtps2, Mcee, Mcf2l, MCF2L2, Mcl1, Mcmdc2, Mctp2, Mcts1, Mecp2, Med13l, Medag, Mef2c, Mep1a, Mesp2, Metap1, Mettl18, Mettl8, Mfap3l, Mfhas1, Mfsd6, Mfsd8, Mgat3, Mgat4a,
Mib1, Mier1, Mims1, Mims2, Mindy1, Mip, Mipol1, Mitf, Mkln1, Mkrn3, Mlf1, Mlh3, Mllt10, Mlx, Mmd, Mmgt1, Mmp15, Mmp16, Mms22l, Moap1, Mob1b, Mob3c, Mob4, Mogs, Mpc1,
Mpc2, Pfn2, Mpeg1, Mpo, Mppe1, Mpped2, Mrap2, Mrgbp, Mrpl43, Ms4a1, Ms4a4a, MSANTD3-TMEFF1, Msn, Msx2, Mta2, Mtdh, Mtf1, Mthfs, Mtmr10, Mtmr12, Mtr, Mtx3, Muc21, Mxd4, Myef2, Myh3,
Myo1b, Myo3b, Myorg, Myzap, Mzt1, Naa15, Naa16, Naa25, Naa38, Nacc2, Naga, Nagk, Naip1, Nampt, Nap1l2, Napb, Napg, Nat1, Nav1, Nbea, Ncam2, Nceh1, Nck1, Ncoa2, Ncor1,
Nde1, Ndfip2, Ndrg3, Nebl, Necab1, Negr1, Nell2, Nemp2, Neto1, Neurod4, Nf1, Nfasc, Nfat5, Nfia, Nhs, Nicn1, Nim1k, Nipa1, Nipsnap3a, Nkain2, Nlgn1, Nmt2, Nmur1, Notch2, Nox4,
Npas3, Npc1l1, Nphp1, Npr3, Nr2c1, Nr2c2, Nr3c1, Nr4a3, Nrcam, Nrep, Nrg3, Nrip1, Nrp1, Nrxn1, Nsun4, Nt5c1b, Ntf3, Ntrk2, Nudt16, Nudt3, Nup153, Nup160, Nxf1, Nxpe3, Nxph1,
Nxph2, Nxt2, Odf2l, Olah, Olfm3, Onecut2, Opcml, Opn5, Or4n4, Ormdl3, Osbpl2, Osbpl9, Ostf1, Ostm1, Otud3, Otulinl, Otx2, Oxct1, P2ry13, Pabir2, Pabpc1l2b, Pabpc4l, Pakap, Pals1, Pappa,
Paqr3, Paqr8, Pard6g, Parg, Parm1, Parp16, Pasd1, Pate3, Pawr, Paxbp1, Paxip1, Pbxip1, Pcdh11x, PCDH11Y, Pcdh15, Pcdh18, Pcdh19, Pcdh7, Pcdh8, Pcdh9, Pcdha1, Pcdha10, Pcdha11, Pcdha12, Pcdha2,
Pcdha3, Pcdha4, Pcdha5, Pcdha6, Pcdha7, Pcdha8, Pcdha9, Pcdhac1, Pcdhac2, Pcdhga1, Pcdhga10, Pcdhga11, Pcdhga12, Pcdhga2, Pcdhga3, Pcdhga4, Pcdhga5, Pcdhga6, Pcdhga7, Pcdhga8, Pcdhga9, Pcdhgb1, Pcdhgb2, PCDHGB3, Pcdhgb4,
Pcdhgb5, Pcdhgb6, Pcdhgb7, Pcdhgc3, Pcdhgc4, Pcdhgc5, Pcgf3, Pcgf5, Pcid2, Pcsk1, Pcyt1b, Pdcd5, Pde10a, Pde4d, Pde4dip, Pde7a, Pdgfrb, Pdk3, Pdk4, Pdlim5, Pdp1, Pds5a, Peg3, Peli1, Perp,
Pfkfb2, Pgm3, Pgr, Phactr2, Phc3, Phf14, Phf20l1, Phf3, Phf6, Phip, Phkb, Phkg2, Pi4k2a, Piga, Pigm, Pik3c2g, Pik3r3, Pin1, Pip4p2, Pirt, Pja2, Pkdcc, Pkib, Pkn2, Pknox1,
Pla2g4c, Plaa, Plaat5, Plag1, Plcb1, Plcxd3, Plekha3, Plekha6, Plekha7, Plekhg1, Plekhg4, Plekhg7-ps1, Plekhh2, Plscr1, Plscr4, Plscr5, Plxna3, Pnn, Pnp, POC1B-GALNT4, Pof1b, Polr2m, Popdc1, Porcn, Pou2f1,
Pou3f2, Ppat, Ppfibp2, Ppie, Ppil1, Ppm1a, Ppm1h, Ppm1k, Ppm1n, Ppp1r14d, Ppp1r3c, Ppp1r3f, Ppp4r3b, Prdm16, Prickle2, Prkaa1, Prkab2, Prkacb, Prkar2b, Prkcb, Prkcd, Prkcz, Prkra, Prlr, Prmt8,
Prpf39, Prpf40a, Prr11, PRR23B, Prr27, Prr29, Prrg1, Prrg4, Prrx1, Cap1, Prune2, Psd3, Pskh1, Ptafr, Ptar1, Ptbp1, Ptchd1, Pter, Ptgs2, Ptpn14, Ptpn3, Ptprc, Ptprd, Ptpru, Pura,
Purb, Pus3, Pxn, Tns1, Pyroxd1, Qki, Qser1, R3hdml, Rab11fip2, Rab12, Rab21, Rab27b, Rab2b, Rab3b, Rab3c, Rab3gap1, Rab3ip, Rab7, Rabgap1, Rabgef1, Rad18, Rad51d, Rai14, Ranbp2, Rap2c,
Rapgef2, Rapgef4, Rapgef5, Rasal2, Rasgrp1, Rassf5, Rassf6, Rassf8, Raver2, Rbfox1, RBM23, Rbm26, Rbm3, Rbm33, Rbm41, Rbms2, Rbmx, Rc3h1, Rcbtb1, Rcor1, Reps2, Rerg, Rest, Ret, Rfk,
Rfx3, Rgs13, Rgs4, Rhobtb3, Rhou, Ribc1, Rictor, Rimklb, Rims1, Ripk1, Rnf114, Rnf14, Zfp36, Rnf144a, Rnf144b, Rnf152, Rnf170, Rnf180, Rnf182, Rnf19a, Rnft1, Rngtt, Rock1, Rock2, Rorb,
Rpe, Rph3al, Rpl34, Rprd1b, RPS10-NUDT3, Rps6ka6, Rreb1, Rtl3, Rtl9, Rtn4rl1, S100A11P1, Sacm1l, Sall4, Samd12, Samd4, Samd9l, Samsn1, Sbno2, Scai, Scml1, Scn2a, Scn4a, Scn4b, Scn5a, Sdk2,
Sdr39u1, Sec23a, Sec61a2, Secisbp2l, Seh1l, Selenoi, Sema3a, Sema5a, Senp3, Senp6, Septin7, Serbp1, Serpinb8, Serpine1, Sertad2, Sertm1, Sestd1, Setd1b, Setd5, Setd6, Setdb2, Sf3b1, Sft2d3, Sfxn1, Sfxn3,
Sgcd, Sgms2, Sgpp1, Sh3gl2, Sh3glb1, Sh3kbp1, Sh3pxd2b, Sh3tc2, Shisa4, Shroom2, Shroom3, Siah3, Sim2, Simc1, Sirt1, Six2, Six4, Six6, Slain2, Slc12a2, Slc16a14, Slc16a6, Rfc1, Slc1a2, Slc22a23,
Slc24a1, Slc24a2, Slc24a4, Slc25a12, Slc25a15, Slc25a2, Slc25a21, Slc25a26, Slc25a42, Slc25a53, Slc26a7, Slc30a8, Slc33a1, Slc35f4, Slc36a1, Slc44a3, Slc46a1, Slc48a1, Slc4a4, Slc4a7, Slc5a12, Slc5a3, Slc6a1, Slc6a14, Slc6a19,
Slc6a20b, Slc7a11, Slc7a14, Slc7a2, Slc7a6, Slc7a6os, Slc7a8, Slc9a4, Slc9d1, Slco3a1, Slitrk5, Smad2, Smap1, Smc1a, Smc5, Smchd1, Sms, Smurf1, Smurf2, SNHG28, Sntb2, Socs5, Socs6, Sohlh1, Sorbs2,
Sorl1, Sos1, Sostdc1, Sox1, Sox11, Sox6, Sox7, Sox9, Sp3, Sp4, Spag8, Spart, Spast, SPATA12, Spata6, Spcs2, Spcs3, Spdyaos, Spesp1, Spock3, Spon1, Spopl, Spred1, Spred2, Sprn,
Sprtn, Spry2, Spry3, Spta1, Sptbn1, Sqstm1, Add1, Srsf10, Srsf11, Srsf6, Ss18, Ssbp2, Ssh2, Ssr1, Ssx2ip, St18, ST20-MTHFS, St8sia2, Stam2, Stap1, Stat1, Stau2, Stc2, Steap3, Stimate,
Stk11, Stk17b, Stk24, Stk35, Stoml3, Stox1, Strn, Stt3a, Stum, Stx17, Stx3, Stx6, Stx7, Stxbp5, Stxbp5l, Supt7l, Susd5, Sv2b, Svep1, Svip, Syap1, Syn1, Syn2, Syncrip, Syne3,
Synj2, Synpo, Synpo2, Syt1, Syt4, Syt7, Syt9, Sytl2, Sytl4, Tab2, Tab3, Tacc1, Tacc2, Tada3, Taf1b, Taf4b, Taf5l, Taf9b, Tagap, Tanc2, Taok1, Tarbp2, Tbc1d19, Tbc1d24, Tbc1d2b,
Tbc1d30, Tbc1d8, Tbrg1, Tbx15, Tbx3, Tcaim, Tceal1, Tceal9, Tcerg1, Tcf19, Tcf4, Tcl1, Tdg, Tdrp, Tead1, Tenm1, Tent5c, Tent5d, Tet2, Tex12, Tfb2m, Tfcp2l1, Tfec, Tg, Tgoln2,
Thap6, THAP9, Thbs2, Themis, Thnsl2, Thsd4, Tia1, Tigar, Timcc, Timp3, Tlcd4, Tlcd5, Tll1, Tlr9, Tmeff1, Tmem107, Tmem117, Tmem132b, Tmem154, Tmem163, Tmem164, Tmem167, Tmem168, Tmem170b, Tmem218,
Tmem263, Tmem45b, Tmem63a, Tmod3, Tmprss11a, Tmsb4x, Tmtc4, Tmx3, Tnfaip3, Tnfsf15, Tnks, Tnpo1, Tnpo3, Tnrc6b, Tnrc6c, Tns3, Tomm34, Topors, Tor1aip1, Tox4, TP63, Tpcn1, Tpd52l1, Tpp2, Tppp,
Traf3, Traf6, Tram1, Trappc10, Trappc3, Trdn, Trhde, Trim26, Trim33, Trim38, Trim67, Triobp, Triqk, Trmt10a, Trmt9b, Trp53inp1, Tshz1, Tshz2, Tspan11, Tspan12, Tspan2, Tspan3, Tspyl1, Ttc28, Ttc33,
Ttc7, Ttc9, Ttll7, Tubb1, Tulp4, Tusc3, Twf1, Txlng, Tyk2, Uaca, Ubap1, Ubash3b, Ube2e1, Ube2h, Ube2j1, Ube2v2, Ube2w, Ube2z, Ube4a, Ube4b, Ubl3, Ubn2, Ubox5, Ubqln1, Ubqln2,
Ubr7, Ubxn2b, Ufm1, Uhmk1, Uhrf2, Ulk1, Unc13c, Unc5a, Unc5c, Unc80, Upf2, Uqcrb, Uqcrq, Usf3, Ush1g, Usp13, Usp33, Usp36, Usp37, Usp51, Usp6nl, Usp9y, Utp20, Utp3, Utrn,
Uvrag, Vamp1, Vamp4, Vash2, Vcam1, Vcpip1, Veph1, Vezf1, Vgll3, Vldlr, Vps36, Vps50, Vwde, Wasf3, Wbp2nl, Wdfy1, Wdfy3, Wdr26, Wdr33, Wdr72, Wdr76, Wdr82, Wee2, Wipf2, Wipf3,
Wls, Wnk3, Wnt5a, Wrnip1, Wscd1, Wtap, Wwp1, Xkr8, Xpo4, Xpr1, Rad51, Xylt1, Xylt2, Yaf2, Yipf6, Yod1, Ythdf3, Zbtb11, Zbtb21, Zbtb33, Zbtb34, Zbtb40, Zbtb7c, Zbtb8b, Zc3h12c,
Zc3h15, Zc3h6, Zcchc12, Zcchc2, Zcchc9, Zdhhc15, Zeb2, Zfand5, Zfhx4, Zfp106, Zfp12, Zfp142, Zfp148, Zfp24, Zfp3, Zfp322a, Zfp367, Zfp36l2, Zfp407, Zfp451, Zfp518b, Zfp521, Zfp526, Zfp592, Zfp609,
Zfp641, Zfp655, Zfp704, Zfp711, Zfp804a, Zfpm2, Zkscan1, Zkscan8, ZNF248, ZNF275, ZNF3, ZNF395, ZNF449, ZNF558, ZNF576, ZNF582, ZNF644, ZNF674, ZNF793, Znhit6, Zranb1, Zscan29, Zswim2, Zswim5, Zxda,
Zxdc, Zzef1

Gene list: mmu-miR-669j
